Organism: Gallus gallus
Source: Gene Ontology annotations
Aspect: biological process
Evidence codes: IBA biological aspect of ancestor; IEA electronic annotation

Genes annotated directly (2):
- A0A3Q2TUG5: involved in, IBA
- WDR37 (WD repeat domain 37): involved in, IEA

Further genes annotated to more specific terms (9):
FADD FAS FOXN1 LGALS2 NCKAP1L PPP2CA SIVA1 TNFAIP3 TNFRSF13B

GO term: lymphocyte homeostasis
The process of regulating the proliferation and elimination of lymphocytes such that the total number of lymphocytes within a whole or part of an organism is stable over time in the absence of an outside stimulus.
Identifier: GO:0002260
Parent terms: is a leukocyte homeostasis
Child terms with annotated genes: B cell homeostasis (3); T cell homeostasis (7)
